# purine ribonucleoside monophosphate catabolic process

Organism: Homo sapiens
Source: Harmonizome dataset GO Biological Process Annotations 2023
Set type: biological process
Association: gene-biological process associations from curated gene annotations
Measurement: association by literature curation

The chemical reactions and pathways resulting in the breakdown of purine ribonucleoside monophosphate, a compound consisting of a purine base linked to a ribose sugar esterified with phosphate on the sugar. (Gene Ontology, GO_0009169)

Genes (8):
AMPD3, HPRT1, NT5C1A, NT5C2, NT5E, PNP, PRTFDC1, SORD

Link: http://amigo.geneontology.org/amigo/term/GO_0009169
